KALRN
Homo sapiens, miEAA, miRTarBase mature

microRNAs (12):
- hsa-miR-1197
- hsa-miR-186-3p
- hsa-miR-329-3p
- hsa-miR-335-5p
- hsa-miR-362-3p
- hsa-miR-4436a
- hsa-miR-4690-3p
- hsa-miR-5000-3p
- hsa-miR-5000-5p
- hsa-miR-5685
- hsa-miR-6851-3p
- hsa-miR-8485
